# Gallbladder Neoplasm

Organism: Homo sapiens
Source: Harmonizome dataset DisGeNET Gene-Disease Associations
Set type: disease
Association: gene-disease associations curated from genetic association studies
Measurement: genetic association by data aggregation from genome-wide association and other genetic association studies

Genes (47):
- ABCB4 (ATP binding cassette subfamily B member 4)
- APOB (apolipoprotein B)
- ARSA (arylsulfatase A)
- AXL (AXL receptor tyrosine kinase)
- BCL2 (BCL2 apoptosis regulator)
- CCKAR (cholecystokinin A receptor)
- CCN2 (cellular communication network factor 2)
- CDH1 (cadherin 1)
- CDH13 (cadherin 13)
- CDKN2A (cyclin dependent kinase inhibitor 2A)
- CNTN4 (contactin 4)
- CTNNB1 (catenin beta 1)
- CYP1A1 (cytochrome P450 family 1 subfamily A member 1)
- CYP7A1 (cytochrome P450 family 7 subfamily A member 1)
- DCC (DCC netrin 1 receptor)
- EGF (epidermal growth factor)
- EGFR (epidermal growth factor receptor)
- ERBB2 (erb-b2 receptor tyrosine kinase 2)
- ERBB3 (erb-b2 receptor tyrosine kinase 3)
- ERBB4 (erb-b2 receptor tyrosine kinase 4)
- ESR2 (estrogen receptor 2)
- GALNT3 (polypeptide N-acetylgalactosaminyltransferase 3)
- GPR35 (G protein-coupled receptor 35)
- GSTM1 (glutathione S-transferase mu 1)
- GSTM3 (glutathione S-transferase mu 3)
- GSTP1 (glutathione S-transferase pi 1)
- GSTT1 (glutathione S-transferase theta 1)
- IL1B (interleukin 1 beta)
- IL1RN (interleukin 1 receptor antagonist)
- KEAP1 (kelch like ECH associated protein 1)
- KRAS (KRas proto-oncogene, GTPase)
- MGMT (O-6-methylguanine-DNA methyltransferase)
- MST1 (macrophage stimulating 1)
- MYC (MYC proto-oncogene, bHLH transcription factor)
- NAT2 (N-acetyltransferase 2)
- NFE2L2 (NFE2 like bZIP transcription factor 2)
- OGG1 (8-oxoguanine DNA glycosylase)
- PSAP (prosaposin)
- TCF4 (transcription factor 4)
- TGFB1 (transforming growth factor beta 1)
- TNF (tumor necrosis factor)
- TOP2A (DNA topoisomerase II alpha)
- TP53 (tumor protein p53)
- UCHL1 (ubiquitin C-terminal hydrolase L1)
- VEGFC (vascular endothelial growth factor C)
- YAP1 (Yes1 associated transcriptional regulator)
- ZEB1 (zinc finger E-box binding homeobox 1)

Link: https://www.disgenet.org/browser/0/1/0/C0016978
